GO term: cell motility
Species: Xenopus tropicalis
Database: Gene Ontology annotations
Description: Any process involved in the controlled self-propelled movement of a cell that results in translocation of the cell from one place to another.
Identifier: GO:0048870
Synonyms: cell locomotion; movement of a cell
Parent terms: is a cellular process
Child terms with annotated genes: cilium or flagellum-dependent cell motility (58); cell migration (257); actin polymerization-dependent cell motility (2); sperm motility (44)
Aspect: biological process
Further genes annotated only to more specific terms: 316
Evidence codes: IBA biological aspect of ancestor; IEA electronic annotation

Genes annotated directly (2):
- drc4 (dynein regulatory complex subunit 4): acts upstream of or within, IEA
- mmp14 (matrix metallopeptidase 14): acts upstream of or within, IEA

Genes annotated directly: involved in, IBA (8):
actg1, brk1, elmo1, elmo2, elmo3, lratd1, phactr1, pten
